# Stroke

Organism: Homo sapiens
Source: PanelApp Australia gene panels (green: diagnostic grade; amber: borderline; red: low evidence)

This panel contains genes that cause conditions with stroke or stroke-like episodes. It was developed and is maintained by RMH and is a consensus panel used by VCGS. Consider applying the Bleeding and Platelet disorders, Aortopathy_Connective Tissue Disorders and Cerebral Vascular Malformations panels based on the clinical features.

Genes on the panel (77):
- ABCA1 (ATP binding cassette subfamily A member 1): green, (biallelic; Tangier disease MIM#205400) PMID:30356112 PMID:22913675
- ABCC6 (ATP binding cassette subfamily C member 6): green, (biallelic; Pseudoxanthoma elasticum, MIM# 264800; Pseudoxanthoma elasticum, forme fruste, MIM# 177850)
- ACAD9 (acyl-CoA dehydrogenase family member 9): green, (biallelic; Mitochondrial complex I deficiency, nuclear type 20, MIM# 611126) PMID:17564966
- ACTA2 (actin alpha 2, smooth muscle): green, (monoallelic; Multisystemic smooth muscle dysfunction syndrome MIM#613834) PMID:20734336 PMID:19409525
- ACVRL1 (activin A receptor like type 1): green, (monoallelic; Telangiectasia, hereditary hemorrhagic, type 2, MIM# 600376)
- ADA2 (adenosine deaminase 2): green, (biallelic; Vasculitis, autoinflammation, immunodeficiency, and hematologic defects syndrome, MIM# 615688) PMID:32892503
- ADAMTS13 (ADAM metallopeptidase with thrombospondin type 1 motif 13): green, (biallelic; Thrombotic thrombocytopenic purpura, hereditary MIM#274150) PMID:32103696 PMID:31585956
- ANO1 (anoctamin 1): amber, (monoallelic; Moyamoya disease 7, MIM# 620687)
- APP (amyloid beta precursor protein): green, (monoallelic; Cerebral amyloid angiopathy, Dutch, Italian, Iowa, Flemish, Arctic variants, MIM# 605714; Cerebral amyloid angiopathy, APP-related) PMID:16178030 PMID:11409420
- ARHGEF15 (Rho guanine nucleotide exchange factor 15): green, (monoallelic; Brain small vessel disease 5 with osteoporosis, MIM# 621331) PMID:36929019
- ASS1 (argininosuccinate synthase 1): green, (biallelic; Citrullinemia, MIM# 215700)
- CBS (cystathionine beta-synthase): green, (biallelic; Homocystinuria, B6-responsive and nonresponsive types MIM#236200; Thrombosis, hyperhomocysteinemic MIM#236200) PMID:30356112 PMID:20142522
- CCM2 (CCM2 scaffold protein): green, (monoallelic; Cerebral cavernous malformations-2 MIM#603284) PMID:14624391 PMID:18779516
- CD59 (CD59 molecule (CD59 blood group)): green, (biallelic; Hemolytic anemia, CD59-mediated, with or without immune-mediated polyneuropathy MIM#612300) PMID:30356112 PMID:28622911
- COL3A1 (collagen type III alpha 1 chain): green, (monoallelic; Ehlers-Danlos syndrome, vascular type MIM#130050) PMID:30356112 PMID:12786757
- COL4A1 (collagen type IV alpha 1 chain): green, (monoallelic; Brain small vessel disease with or without ocular anomalies MIM#175780; Brain Small Vessel Disease with Hemorrhage)
- COL4A2 (collagen type IV alpha 2 chain): green, (monoallelic) PMID:22209247 PMID:30356112
- COLGALT1 (collagen beta(1-O)galactosyltransferase 1): green, (biallelic; Brain small vessel disease 3 MIM#618360) PMID:30412317 PMID:33709034
- CST3 (cystatin C): amber, (monoallelic; Cerebral amyloid angiopathy, MIM# 105150) PMID:3495457
- CTSA (cathepsin A): green, (monoallelic; Brain small vessel disease 6 with leukoencephalopathy, MIM# 621394) PMID:27664989 PMID:31177426
- ENG (endoglin): green, (monoallelic; Telangiectasia, hereditary hemorrhagic, type 1 187300)
- FLNA (filamin A): amber, (other; Heterotopia, periventricular, 1 , MIM#300049; Melnick-Needles syndrome 30, MIM#9350) PMID:21031081
- FOXC1 (forkhead box C1): green, (monoallelic; Stroke; cerebral small-vessel disease) PMID:29751260 PMID:31719132
- FOXM1 (forkhead box M1): amber, (monoallelic; Moyamoya disease MONDO:0016820) PMID:38969938
- GLA (galactosidase alpha): green, (x-linked; Fabry disease, MIM# 301500, MONDO:0010526)
- GUCY1A1 (guanylate cyclase 1 soluble subunit alpha 1): green, (biallelic; Moyamoya 6 with achalasia MIM#615750) PMID:24581742 PMID:26777256
- HBB (hemoglobin subunit beta): green, (biallelic; Sickle cell anemia MIM#603903) PMID:30356112 PMID:19589461
- HTRA1 (HtrA serine peptidase 1): green, (both monoallelic and biallelic; CARASIL syndrome, MIM# 600142; Cerebral arteriopathy, autosomal dominant, with subcortical infarcts and leukoencephalopathy, type 2, MIM# 616779) PMID:19387015 PMID:26063658
- JAG1 (jagged canonical Notch ligand 1): green, (monoallelic; Alagille syndrome 1, MIM#	118450) PMID:30761079 PMID:38400955
- JAM3 (junctional adhesion molecule 3): green, (biallelic; Hemorrhagic destruction of the brain, subependymal calcification, and cataracts, MIM# 613730) PMID:23255084 PMID:21109224
- KRIT1 (KRIT1 ankyrin repeat containing): green, (monoallelic; Cavernous malformations of CNS and retina	MIM#116860; Cerebral cavernous malformations-1 MIM#116860) PMID:30356112 PMID:14755725
- MAP3K6 (mitogen-activated protein kinase kinase kinase 6): red, (monoallelic; Neurovascular disorder, MONDO:0043218, MAP3K6-related) PMID:33728376 PMID:40947452
- MMACHC (metabolism of cobalamin associated C): green, (biallelic; Methylmalonic aciduria and homocystinuria, cblC type	MIM#277400) PMID:12552044 PMID:11742888
- MMUT (methylmalonyl-CoA mutase): green, (biallelic; Methylmalonic aciduria due to methylmalonyl-CoA mutase deficiency, MIM# 251000)
- MT-CO1 (mitochondrially encoded cytochrome c oxidase I): green, (mitochondrial; Mitochondrial respiratory chain complex deficiency, MONDO:0000066, MT-CO1-related) PMID:30743023 PMID:39460813
- MT-CO2 (mitochondrially encoded cytochrome c oxidase II): green, (mitochondrial; Mitochondrial respiratory chain complex deficiency, MONDO:0000066, MT-CO2-related) PMID:34325999 PMID:30315213
- MT-CO3 (mitochondrially encoded cytochrome c oxidase III): green, (mitochondrial; Mitochondrial disease MONDO:0044970, MT-CO3-related) PMID:20525945 PMID:11063732
- MT-ND1 (mitochondrially encoded NADH dehydrogenase 1): green, (mitochondrial; Mitochondrial respiratory chain complex deficiency, MONDO:0000066, MT-ND1-related) PMID:39147111 PMID:36717040
- MT-ND3 (mitochondrially encoded NADH dehydrogenase 3): green, (mitochondrial; Mitochondrial disease (MONDO:0044970), MT-ND3-related) PMID:1928099 PMID:14705112
- MT-ND4 (mitochondrially encoded NADH dehydrogenase 4): green, (mitochondrial; Mitochondrial disease (MONDO:0044970), MT-ND4-related) PMID:12707444 PMID:16120329
- MT-ND5 (mitochondrially encoded NADH dehydrogenase 5): green, (mitochondrial; Mitochondrial disease (MONDO:0044970), MT-ND5-related) PMID:17400793 PMID:11938446
- MT-ND6 (mitochondrially encoded NADH dehydrogenase 6): green, (mitochondrial; Mitochondrial disease (MONDO:0044970), MT-ND6-related) PMID:5576045 PMID:20019223
- MT-TE (mitochondrially encoded tRNA glutamic acid): green, (mitochondrial; Mitochondrial disease (MONDO:0044970), MT-TE-related) PMID:8155739 PMID:21194154
- MT-TF (mitochondrially encoded tRNA phenylalanine): green, (mitochondrial; Mitochondrial disease (MONDO:0044970), MT-TF-related) PMID:14659412 PMID:9771776
- MT-TH (mitochondrially encoded tRNA histidine): green, (mitochondrial; Mitochondrial disease (MONDO:0044970), MT-TH-related) PMID:12682337 PMID:14967777
- MT-TQ (mitochondrially encoded tRNA glutamine): amber, (mitochondrial; Mitochondrial disease (MONDO:0044970), MT-TQ-related) PMID:11171912 PMID:10996779
- MT-TS1 (mitochondrially encoded tRNA serine 1 (UCN)): green, (mitochondrial; Mitochondrial disease (MONDO:0044970), MT-TS1-related) PMID:7669057 PMID:9778262
- MYH11 (myosin heavy chain 11): red, (monoallelic; Aortic aneurysm, familial thoracic 4, MIM# 132900)
- NF1 (neurofibromin 1): green, (monoallelic; Neurofibromatosis, type 1 MIM#162200) PMID:31080139 PMID:30356112
- NIT1 (nitrilase 1): green, (biallelic; Brain small vessel disease 4, MIM# 621313) PMID:38430071
- NOS3 (nitric oxide synthase 3): amber, (biallelic; {Ischemic stroke, susceptibility to} MIM#601367; Moyamoya disease, MONDO:0016820) PMID:24986538 PMID:28084234
- NOTCH2 (notch receptor 2): green, (monoallelic; Alagille syndrome 2	610205) PMID:30761079 PMID:38400955
- NOTCH3 (notch receptor 3): green, (monoallelic; Cerebral Autosomal Dominant Arteriopathy with Subcortical Infarcts and Leukoencephalopathy (CADASIL)) PMID:31960911
- OTC (ornithine transcarbamylase): green, (x-linked; Ornithine carbamoyltransferase deficiency, MIM# 311250) PMID:32008222 PMID:24850570
- PCCA (propionyl-CoA carboxylase subunit alpha): green, (biallelic; Propionicacidemia	606054) PMID:21986446 PMID:18986243
- PCCB (propionyl-CoA carboxylase subunit beta): green, (biallelic; Propionicacidemia, MIM#	606054) PMID:30356112 PMID:7769171
- PDCD10 (programmed cell death 10): green, (monoallelic; Cerebral cavernous malformations 3 MIM#603285) PMID:30356112 PMID:15543491
- PDE3A (phosphodiesterase 3A): green, (monoallelic; Hypertension and brachydactyly syndrome MIM#112410) PMID:31589936 PMID:25961942
- PDGFRB (platelet derived growth factor receptor beta): green, (monoallelic; aneurysm; scoliosis) PMID:32291752
- POLG (DNA polymerase gamma, catalytic subunit): green, (both monoallelic and biallelic; POLG-related MELAS) PMID:31425757 PMID:27838477
- PPIL4 (peptidylprolyl isomerase like 4): amber, (monoallelic; PPIL4-related intracranial saccular aneurysm MONDO:0016483) PMID:34887573
- PROC (protein C, inactivator of coagulation factors Va and VIIIa): green, (both monoallelic and biallelic (but biallelic mutations cause a more severe disease form); Thrombophilia due to protein C deficiency) PMID:1511989 PMID:20187890
- PROS1 (protein S): green, (both monoallelic and biallelic (but biallelic mutations cause a more severe disease form); Thrombophilia due to protein S deficiency) PMID:20484936 PMID:25997409
- PTGIS (prostaglandin I2 synthase): amber, (biallelic; Vascular disorder, MONDO:0005385, PTGIS-related) PMID:42033196
- RNF213 (ring finger protein 213): green, (monoallelic; Moyamoya disease, MONDO:0016820; pediatric arterial ischemic stroke, MONDO:0018585) PMID:37924258
- SAMHD1 (SAM and HD domain containing deoxynucleoside triphosphate triphosphohydrolase 1): green, (biallelic; Aicardi-Goutieres syndrome 5 MIM#612952) PMID:20842748 PMID:21402907
- SCN5A (sodium voltage-gated channel alpha subunit 5): green, (monoallelic; Atrial fibrillation, familial, 10 MIM#614022) PMID:30356112 PMID:29579189
- SERPINC1 (serpin family C member 1): green, (biallelic; Thrombophilia due to antithrombin III deficiency MIM#613118) PMID:31359133 PMID:30356112
- SLC2A10 (solute carrier family 2 member 10): green, (biallelic; Arterial tortuosity syndrome 208050; Moyamoya disease)
- SMAD4 (SMAD family member 4): green, (monoallelic; Juvenile polyposis/hereditary hemorrhagic telangiectasia syndrome 175050)
- SMARCAL1 (SNF2 related chromatin remodeling annealing helicase 1): green, (biallelic; Schimke immunoosseous dysplasia MIM#242900) PMID:16840568 PMID:9674900
- STIM1 (stromal interaction molecule 1): green, (monoallelic; Stormorken syndrome, MIM# 185070)
- TREX1 (three prime repair exonuclease 1): green, (monoallelic; Vasculopathy, retinal, with cerebral leukoencephalopathy and systemic manifestations, MIM# 192315)
- TRIM47 (tripartite motif containing 47): red, (monoallelic; Genetic cerebral small vessel disease MONDO:0018787) PMID:35511193
- TTR (transthyretin): green, (monoallelic; Amyloidosis, hereditary, transthyretin-related, MIM# 105210) PMID:32789836 PMID:12771253
- WFS1 (wolframin ER transmembrane glycoprotein): red, (biallelic; Diabetes mellitus AND insipidus with optic atrophy AND deafness)
- YY1AP1 (YY1 associated protein 1): green, (biallelic; Grange syndrome MIM#602531) PMID:31633303 PMID:30356112

Parent terms: is a Neurology and neurodevelopmental disorders
